Organism: Drosophila melanogaster
Source: Alliance of Genome Resources curated wild-type expression

Genes expressed here (4):
- acj6 (abnormal chemosensory jump 6): (third instar larval stage, in situ reporter) PMID:25501037
- dac (dachshund): (third instar larval stage, immunohistochemistry) PMID:25501037
- Met (Methoprene-tolerant): (wandering third instar larval stage, in situ reporter) PMID:28522854
- tll (tailless): (third instar larval stage, immunohistochemistry) PMID:25501037

Structure: lobula plate anlage
A(n) anlage that develops into some lobula plate. It develops from some larval inner optic anlage.
Identifier: FBbt:00001946
Synonyms: larval lobula plate
Parent terms: is a anlage; is a anterior ectoderm derivative; part of embryonic/larval optic lobe
